GO term: regulation of short-day photoperiodism, flowering
Species: Arabidopsis thaliana
Database: Gene Ontology annotations
Description: Any process that modulates the frequency, rate or extent of short-day photoperiodism, where the response associated with the photoperiodism is flowering. Flowering is defined by the switch from the vegetative to the reproductive phase.
Identifier: GO:0048587
Parent terms: is a regulation of photoperiodism, flowering
Regulates: regulates short-day photoperiodism, flowering
Child terms with annotated genes: positive regulation of short-day photoperiodism, flowering (2); negative regulation of short-day photoperiodism, flowering (7)
Aspect: biological process
Evidence codes: IGI genetic interaction; IMP mutant phenotype

Genes annotated directly (5):
- MAF5 (K-box region/MADS-box transcription factor family protein): involved in, IGI with VEL1 PMID:21150261
- LSU4 (response to low sulfur 4): involved in, IMP PMID:20848913
- AT1G55660 (FBD, F-box and Leucine Rich Repeat domains containing protein): acts upstream of or within, IGI with AT4G00315 PMID:28608936
- AT4G00315 (F-box/RNI-like/FBD-like domains-containing protein): acts upstream of or within, IGI with AT1G55660 PMID:28608936
- VEL1 (vernalization5/VIN3-like protein): acts upstream of or within, IMP PMID:20837520

Further genes annotated to more specific terms (9):
AGL15, AGL18, AT1G09730, AT1G69570, AT5G40490, AT5G46910, DNF, ELF6, PEP
